Organism: Homo sapiens
Source: Harmonizome dataset NURSA Protein Complexes
Set type: protein complex
Association: protein-protein complex associations by identification of protein in complex recovered using IP-MS
Measurement: protein complex by immuno-precipitation followed by mass spectrometry

Genes (188):
HSP90B1, DOCK3, YWHAB, TOP2A, CLIP1, SPACA7, PIKFYVE, ANP32E, PCBP2, RFC2, PDHX, SPAG5, HSPA4, HNRNPK, OSBPL3, RPL13, ELOC, KIF11, FNBP1L, TXN, COPZ1, CEP97, ARHGAP17, DSG1, HSPB1,
TARDBP, ISX, PABPC5, SP100, IPO7, TDRD12, HSPA1L, KARS1, NONO, ACTG1, HNRNPU, ACTB, DDX39A, HSPA6, TMF1, QARS, EPRS1, UIMC1, TRIM21, CLTC, C4B, MYL6, VARS1, HSPA8, NAT10,
PCBP1, TOP2B, TFAP4, SFPQ, CSTA, CDC7, RAB15, NUCLEOLIN, MATR3, DCD, PKD1L3, TUBB7P, STK4, MKI67, MYL12B, BEND5, PRDX2, ACTC1, MAP7, RPLP2, TKT, CLASP1, RPS27A, EXOSC10, RPL3,
C14orf93, TUBA1C, TUBB3, CRBN, EEF1A2, BAG6, TUBB6, ANP32CP, RUVBL1, R3HDM1, HECTD3, ABRAXAS1, BABAM1, DBF4, TUBB4B, USP25, FLNA, CLASP2, MARS1, TUBB2A, BTBD10, RPL11, DSP, POLDIP3, UBA1,
BRCC3, RBMXL1, EXOSC2, GAPDH, EFTUD2, BABAM2, LMNA, DARS1, HSPH1, LARS1, PCBP3, SART3, RPTOR, CALD1, H2BC10, MAD1L1, NUMA1, SHROOM3, PLOD3, HK2, ELOB, AHNAK, UBA52, CCAR2, GPI,
MYL12A, SMARCE1, RARS1, PGAM5, IMPDH2, TRIM39, CD2AP, RPLP1, PSPC1, ITPKC, EXOSC6, RPS8, RFC5, VIM, HSPA1B, TUBA3E, HSP90AB1, ACTL6A, EEF1A1, SNRPD3, SNRPA1, HSPA9, HSPA5, ACTG2, IARS1,
HRNR, RUVBL2, PPP6R3, PRR11, AKT1S1, NPM1, AMBRA1, DLAT, RFC4, MYO18A, HSP90AA1, ANXA5, DNAH8, EEF1G, HCFC1, CUL5, SOD1, PRDX1, HSPA4L, GTF2I, CAPZB, LDHA, HSPA1A, AGAP1, UBAP2L,
SNRPN, SNRPE, DDB1, RBBP4, UBQLN1, RAB33B, KLC3, HSPA2, DDX17, ENO1, TUBB, MYH9, MYO1E

Gene set: BL4783 (AKT1S1)
